GO term: fatty-acyl-CoA binding
Species: Xenopus laevis
Database: Gene Ontology annotations
Description: Binding to a fatty-acyl-CoA, any derivative of coenzyme A in which the sulfhydryl group is in thiolester linkage with a fatty acyl group.
Identifier: GO:0000062
Synonyms: fatty-acyl-coenzyme A binding
Parent terms: is a acyl-CoA binding; is a fatty acid derivative binding
Aspect: molecular function
Evidence codes: IEA electronic annotation; ISS sequence or structural similarity

Genes annotated directly (1):
- acbd6.S (acyl-CoA binding domain containing 6 S homeolog): enables, IEA; ISS

Genes annotated directly: enables, IEA (8):
eci2.L, acbd5.L, dbi.L, acbd7.L, acbd3.S, dbi.S, acbd4.L, acbd3.L
